adenylate cyclase-inhibiting G protein-coupled receptor signaling pathway
Gallus gallus, Gene Ontology annotations

A G protein-coupled receptor signaling pathway in which the signal is transmitted via the inhibition of adenylyl cyclase activity and a subsequent decrease in the intracellular concentration of cyclic AMP (cAMP).

Identifier: GO:0007193
Synonyms: adenylate cyclase-inhibiting GPCR signaling pathway; G protein signaling, adenylate cyclase inhibiting pathway; G protein signaling, adenylyl cyclase inhibiting pathway; G protein signalling, adenylate cyclase inhibiting pathway; G protein signalling, adenylyl cyclase inhibiting pathway; G-protein signaling, adenylate cyclase inhibiting pathway
Parent terms: is a adenylate cyclase-modulating G protein-coupled receptor signaling pathway
Child terms with annotated genes: adenylate cyclase-inhibiting dopamine receptor signaling pathway (4); adenylate cyclase-inhibiting G protein-coupled glutamate receptor signaling pathway (8); adenylate cyclase-inhibiting G protein-coupled acetylcholine receptor signaling pathway (7); adenylate cyclase-inhibiting serotonin receptor signaling pathway (7); adenylate cyclase-inhibiting opioid receptor signaling pathway (1); adenylate cyclase-inhibiting adrenergic receptor signaling pathway (3)
Aspect: biological process
Evidence codes: IBA biological aspect of ancestor; IEA electronic annotation; ISS sequence or structural similarity

Genes annotated directly (1):
- SMO (smoothened, frizzled class receptor): involved in, IEA; ISS

Genes annotated directly: involved in, IEA (26):
- ADGRG3 (adhesion G protein-coupled receptor G3)
- ADGRG6 (adhesion G protein-coupled receptor G6)
- ADORA3 (adenosine A3 receptor)
- ADRA2B (adrenoceptor alpha 2B)
- C3AR1 (complement C3a receptor 1)
- CASR (calcium sensing receptor)
- CHRM2 (cholinergic receptor muscarinic 2)
- CXCR4 (C-X-C motif chemokine receptor 4)
- DRD4 (dopamine receptor D4)
- GABBR2 (gamma-aminobutyric acid type B receptor subunit 2)
- GNAI1 (G protein subunit alpha i1)
- GNAI3 (G protein subunit alpha i3)
- GRM8 (glutamate metabotropic receptor 8)
- HTR1E (5-hydroxytryptamine receptor 1E)
- HTR1F (5-hydroxytryptamine receptor 1F)
- MCHR1 (melanin-concentrating hormone receptor 1)
- NMUR1 (neuromedin U receptor 1)
- NMUR2 (neuromedin U receptor 2)
- NPY (neuropeptide Y)
- NPY1R (neuropeptide Y receptor Y1)
- NPY2R (neuropeptide Y receptor Y2)
- OPN4 (opsin 4)
- OPRL1 (opioid related nociceptin receptor 1)
- OXTR (oxytocin receptor)
- P2RY12 (purinergic receptor P2Y12)
- TAAR1 (trace amine associated receptor 1)

Genes annotated directly: involved in, IBA (4):
LOC425940, LOC423719, PALM, GNAI2

Genes annotated directly: involved in, IBA; IEA (4):
- GPR37L1 (G protein-coupled receptor 37 like 1)
- GPR37 (G protein-coupled receptor 37)
- PSAP (prosaposin)
- MTNR1A (melatonin receptor 1A)

Further genes annotated to more specific terms (22):
A0A8V0YDX3, ADRA2A, CHRM4, CHRM5, DRD2, DRD3, GRIK3, GRM1, GRM2, GRM3, GRM4, GRM5, GRM7, HRH3, HRH4, HTR1D, HTR4, HTR5A, LOC422929, LOC427545, LOC428525, OPRK1
